Organism: Rattus norvegicus
Source: Rat Genome Database disease ontology annotations
Evidence codes: ISO sequence orthology

Genes annotated directly (35):
- Aars1 (alanyl-tRNA synthetase 1): ISO from ClinVar PMID:28492532
- Ankrd1 (ankyrin repeat domain 1): ISO PMID:14516314
- Ar (androgen receptor): ISO PMID:10400640
- Bicd2 (BICD cargo adaptor 2): ISO from ClinVar PMID:23664116
- Dpp6 (dipeptidyl peptidase like 6): susceptibility, ISO PMID:19332697
- Dync1h1 (dynein cytoplasmic 1 heavy chain 1): ISO from ClinVar PMID:25512093
- Ercc8 (ERCC excision repair 8, CSA ubiquitin ligase complex subunit): ISO from ClinVar PMID:19894250
- Fbxo38 (F-box protein 38): ISO from ClinVar PMID:28492532
- Fig4 (FIG4 phosphoinositide 5-phosphatase): ISO from ClinVar PMID:25741868
- Gars1 (glycyl-tRNA synthetase 1): ISO from ClinVar PMID:12690580
- Hdac4 (histone deacetylase 4): ISO PMID:22798624
- Hexb (hexosaminidase subunit beta): ISO PMID:1720305
- Hspb1 (heat shock protein family B (small) member 1): ISO from ClinVar PMID:18344398
- Ighmbp2 (immunoglobulin mu DNA binding protein 2): ISO from ClinVar PMID:14506069
- Kcnb1 (potassium voltage-gated channel subfamily B member 1): ISO PMID:28504671
- Mars1 (methionyl-tRNA synthetase 1): ISO from ClinVar PMID:28492532
- Pecam1 (platelet and endothelial cell adhesion molecule 1): ISO PMID:22153987
- Pkn3 (protein kinase N3): ISO from ClinVar PMID:25741868
- Prx (periaxin): ISO from ClinVar PMID:28492532
- Setx (senataxin): ISO from ClinVar PMID:15106121
- Sh3tc2 (SH3 domain and tetratricopeptide repeats 2): ISO from ClinVar PMID:16199547
- Slc5a7 (solute carrier family 5 member 7): ISO from ClinVar PMID:28492532
- Smn1 (survival of motor neuron 1, telomeric): ISO from ClinVar PMID:10679938; ISO from CTD PMID:15862279; ISO PMID:7813012
- Sod1 (superoxide dismutase 1): ISO from ClinVar PMID:25741868
- Sptan1 (spectrin, alpha, non-erythrocytic 1): ISO from ClinVar PMID:25741868
- Sucla2 (succinate-CoA ligase ADP-forming subunit beta): ISO from ClinVar PMID:25741868
- Sv2a (synaptic vesicle glycoprotein 2a): ISO PMID:28173138
- Sv2b (synaptic vesicle glycoprotein 2b): ISO PMID:28173138
- Sv2c (synaptic vesicle glycoprotein 2c): ISO PMID:28173138
- Syt13 (synaptotagmin 13): treatment, ISO PMID:32065260
- Syt2 (synaptotagmin 2): ISO PMID:28173138
- Tll2 (tolloid-like 2): ISO from ClinVar PMID:25741868
- Trpv4 (transient receptor potential cation channel, subfamily V, member 4): ISO from ClinVar PMID:20037586; ISO from CTD PMID:22187434
- Vapb (VAMP associated protein B and C): ISO from ClinVar | onset, ISO PMID:15372378
- Vrk1 (VRK serine/threonine kinase 1): ISO from ClinVar PMID:18414213

Genes annotated directly: ISO from ClinVar (6):
Fus, Litaf, Hspb3, Fbln5, Etfdh, Tdrkh

Further genes annotated to more specific terms (41):
- Arpp21 (cAMP regulated phosphoprotein 21)
- Asah1 (N-acylsphingosine amidohydrolase 1)
- Ascc1 (activating signal cointegrator 1 complex subunit 1)
- Atp7a (ATPase copper transporting alpha)
- Bag3 (BAG cochaperone 3)
- Bscl2 (BSCL2 lipid droplet biogenesis associated, seipin)
- Chchd10 (coiled-coil-helix-coiled-coil-helix domain containing 10)
- Coq7 (coenzyme Q7, hydroxylase)
- Dctn1 (dynactin subunit 1)
- Des (desmin)
- Dnajb2 (DnaJ heat shock protein family (Hsp40) member B2)
- Emilin1 (elastin microfibril interfacer 1)
- Fhod3 (formin homology 2 domain containing 3)
- Gdf3 (growth differentiation factor 3)
- Gdnf (glial cell derived neurotrophic factor)
- Hspb8 (heat shock protein family B (small) member 8)
- Morc2 (MORC family CW-type zinc finger 2)
- Mpz (myelin protein zero)
- mt-Nd6 (NADH dehydrogenase 6, mitochondrial)
- Mtm1 (myotubularin 1)
- Nefl (neurofilament light chain)
- Plekhg5 (pleckstrin homology and RhoGEF domain containing G5)
- Pnpo (pyridoxamine 5'-phosphate oxidase)
- Polg (DNA polymerase gamma, catalytic subunit)
- Reep1 (receptor accessory protein 1)
- Rrm2b (ribonucleotide reductase regulatory TP53 inducible subunit M2B)
- Rtn2 (reticulon 2)
- Ryr3 (ryanodine receptor 3)
- Scn11a (sodium voltage-gated channel alpha subunit 11)
- Sec24a (SEC24 homolog A, COPII component)
- Sigmar1 (sigma non-opioid intracellular receptor 1)
- Slit1 (slit guidance ligand 1)
- Sord (sorbitol dehydrogenase)
- Tbce (tubulin folding cofactor E)
- Tia1 (TIA1 cytotoxic granule-associated RNA binding protein)
- Trip4 (thyroid hormone receptor interactor 4)
- Uba1 (ubiquitin-like modifier activating enzyme 1)
- Vps54 (VPS54 subunit of GARP complex)
- Vwa1 (von Willebrand factor A domain containing 1)
- Wars1 (tryptophanyl-tRNA synthetase 1)
- Zc4h2 (zinc finger C4H2-type containing)

Disease: spinal muscular atrophy
A motor neuron disease that is a degenerative neuromuscular disease characterized by lower motor neuron degeneration associated with progressive muscle weakness and atrophy.
Identifier: DOID:12377
Synonyms: adult onset spinal muscular atrophy; bulbospinal neuronopathy; distal spinal muscular atrophy; hereditary motor neuronopathies; hereditary motor neuronopathy; myelopathic muscular atrophy
Parent terms: is a motor neuron disease; is a spinal cord disease
Child terms with annotated genes: adult spinal muscular atrophy (1); childhood spinal muscular atrophy (10); Kennedy's disease (2); spinal muscular atrophy with lower extremity predominant (4); spinal muscular atrophy, Jokela type (1); autosomal dominant adult-onset proximal spinal muscular atrophy (1); X-linked distal spinal muscular atrophy 3 (1); autosomal recessive distal hereditary motor neuronopathy (10); autosomal dominant distal hereditary motor neuronopathy (25); neurogenic scapuloperoneal syndrome Kaeser type (1); scapuloperoneal spinal muscular atrophy (1); X-linked spinal muscular atrophy 2 (2); progressive muscular atrophy (2); Spinal Muscular Atrophy, Infantile, James Type (2); Camptocormia (3); Spinal Muscular Atrophy, Facioscapulohumeral Type (1); Progressive Encephalopathy with Amyotrophy and Optic Atrophy (1)
